Set: Enflurane
Species: Homo sapiens
Database: Harmonizome dataset CTD Gene-Chemical Interactions
Description: An ether in which the oxygen atom is connected to 2-chloro-1,1,2-trifluoroethyl and difluoromethyl groups. (Chemical Entities of Biological Interest Ontology, CHEBI_4792)
Link: http://ctdbase.org/detail.go?type=chem&acc=D004737
Set type: chemical
Association: gene-chemical associations by manual literature curation
Measurement: association by literature curation

Genes (8):
- HMOX1 (heme oxygenase 1)
- GLRA1 (glycine receptor alpha 1)
- GABRA2 (gamma-aminobutyric acid type A receptor subunit alpha2)
- GABRB1 (gamma-aminobutyric acid type A receptor subunit beta1)
- GABRA1 (gamma-aminobutyric acid type A receptor subunit alpha1)
- GABBR1 (gamma-aminobutyric acid type B receptor subunit 1)
- ALAD (aminolevulinate dehydratase)
- CACNA1I (calcium voltage-gated channel subunit alpha1 I)
